Gene set: abnormal kidney pyramid morphology
Species: Mus musculus (genes given as human orthologs)
Database: Harmonizome dataset MPO Gene-Phenotype Associations
Description: any structural anomaly of the conical mass of tissue, containing part of the secreting and collecting tubules, whose base faces the renal cortex (Mammalian Phenotype Ontology, MP_0004192)
Link: http://www.informatics.jax.org/searches/Phat.cgi?id=MP:0004192
Set type: phenotype
Association: gene-phenotype associations from phenotyping studies of knockout mice
Measurement: association by various assays depending on phenotype

Genes (18):
- ACE (angiotensin I converting enzyme)
- ADAMTS1 (ADAM metallopeptidase with thrombospondin type 1 motif 1)
- AGT (angiotensinogen)
- AQP2 (aquaporin 2)
- CDKN1C (cyclin dependent kinase inhibitor 1C)
- CRIM1 (cysteine rich transmembrane BMP regulator 1)
- ESRRG (estrogen related receptor gamma)
- FGF7 (fibroblast growth factor 7)
- FSTL1 (follistatin like 1)
- ID2 (inhibitor of DNA binding 2)
- LEPR (leptin receptor)
- MMP14 (matrix metallopeptidase 14)
- MMP17 (matrix metallopeptidase 17)
- NFAT5 (nuclear factor of activated T cells 5)
- PTGS2 (prostaglandin-endoperoxide synthase 2)
- REN (renin)
- SLC12A1 (solute carrier family 12 member 1)
- UMOD (uromodulin)
